Gene set: PMC7966680-mmc2.xlsx-T09 Markers - All PBMCs-down
Species: Homo sapiens
Database: Enrichr library Rummagene signatures
Study: PMC7966680
Set type: gene sets mined from supplementary tables of open-access papers
Resource: https://rummagene.com/

Labelled down (339):
GBP3, RALGAPA1, SEC22C, ATOSA, RBM26, RAP2C, PECR, IRS2, STRN3, CSGALNACT1, LRBA, LMTK2, RASGRP1, TENT4B, ARHGEF9, PIGN, ZNF880, ISG15, TSPAN3, JADE2, CCDC50, IL21R, ARID3A, SGK1, ACBD4,
CDIN1, PALM2AKAP2, ANKZF1, USP47, FBLN5, FAM117B, SFXN1, H2BC5, ZBTB35, SORL1, SZT2, CASTOR1, FCRL6, AGO2, CD8B, PIK3R1, SLC38A2, NKG7, KCNMB3, ZNF397, HARBI1, EPB41, RHOBTB3, ANXA1, NAALADL1,
ARID4B, DYNC2I1, ZNF790, CCDC14, ZNF716, TRDMT1, ZCCHC7, LGALS3BP, PARP14, RNF125, AVL9, ZNF718, EEIG1, TNFSF10, TBL1XR1, POLG2, ARHGAP18, MX2, ITGB1, KCNA3, ARRDC5, PGGT1B, SELL, PKNOX1, PSD4,
BSDC1, MAN1C1, HINFP, IFI44L, ZNF728, ATG9B, PRR5L, TRMU, PADI4, ITK, CD40, DIP2A, SQLE, CWF19L2, MTSS1, ZNF276, CRIP2, ABCD4, TNFRSF1B, FCHSD1, GBP1, PDK1, CRTAM, CD8B2, ZNF250,
OGA, NUP160, MED19, BRCA2, KAT7, LMNA, FAM110A, NEK1, CRIM1, ZNF90, PRF1, ZBTB37, WWP1, BTBD9, RIPOR2, STAM, FUT8, ID3, AP3M2, RAB11FIP1, TARS3, ZBP1, SCAPER, ANKRD26, MAGED2,
ZNF490, MAPK13, DMAC2L, GPHRA, TTN, PRDM2, KIZ, MAPKAPK5, NOL9, CCR4, CD38, S1PR1, TTC14, ZRANB2, RNF216, TIAM1, MPHOSPH9, PRMT9, SLC2A3, DHX36, SIDT1, LGALS1, CCL3, MTMR9, RAB37,
FRYL, ANKRA2, JMY, TXLNG, BCL11A, SETD5, FBXO21, SESN3, RBBP5, CDK17, PCSK5, APP, RANBP2, CDKN1C, SLF1, ATXN1, ZNF732, RNF115, FHIP2B, MAD2L1, GPHRB, ARID5B, FCRL3, EDRF1, RAD9A,
RRP15, PRC1, ETAA1, RRBP1, PCNT, NIPAL3, CHORDC1, IL2RA, REV1, LLGL2, HSH2D, IL2RB, KLRD1, BCL7A, ARID4A, EPG5, CRELD1, GCNT4, ERP27, NKTR, SRRT, STMN1, LPAR6, BCL9L, IGF1R,
POU2F1, L3MBTL3, BTG2, SRFBP1, IMMP2L, CTNNB1, PDZD8, CXCR3, CYSLTR1, MDM4, ZNF726, RTKN2, SLC16A10, IFIT3, ATXN7, CNTRL, ZNF18, IPO9, ANAPC1, MDFIC, NLRC5, SENP2, IFITM2, PTTG2, SLC39A10,
PURA, EZH2, HLCS, CNOT6L, EEF2K, SLC40A1, NCOA3, TBX21, APBA3, DGKD, TMEM63A, CDAN1, IL6ST, CCP110, MX1, LRCH3, ZNF708, LPP, RBL1, CYP2R1, ACVR2A, NAA16, RNF168, ZNF407, FBXO32,
ZNF830, SLC20A1, IER2, MIGA1, STAMBPL1, RINL, CCL3L3, NOL11, PWP2, MSI2, DAPP1, PTTG3P, ASCC1, CLN5, SOX4, GOLIM4, SEPTIN11, MTERF4, CCL3L1, GZMH, OSBPL10, SLC20A2, CSNK2A2, HEXIM1, PLCL1,
CCL18, BPGM, FHIT, ZNF260, NAF1, AQR, RIC8B, EPHB6, SYNE1, IL4R, PTCD3, NADK2, DIS3, DDX52, EEA1, BRAF, PHIP, DBF4, UGCG, TAF8, GLUL, ADAM17, ZNF606, TUBA4A, FCRL5,
CCDC66, SLC2A14, YPEL1, PITPNM2, RFC5, ABL2, ZNF595, KLHDC4, GPR155, MIDEAS, SAMD9L, MBTD1, BRCA1, PMAIP1, GFOD1, TNRC6B, SLC16A7, RIF1, FXYD7, PTTG1, CD79A, CEP68, P2RY10, ZNF117, LRATD2,
PEX14, GBP2, CAPRIN2, ACSF3, TEX10, PAM, TIGIT, DDB2, USP24, GZMB, SNRK, IFITM3, TTC38, TARBP1
